Gastric adenoma
Homo sapiens, DisGeNET, all sources

UMLS: C0149826
Class: Neoplastic Process

Score below 0.1, mostly text-mined (26):
- APC (APC regulator of Wnt signaling pathway)
- TP53 (tumor protein p53)
- CTNNB1 (catenin beta 1)
- GSTP1 (glutathione S-transferase pi 1)
- KRAS (KRas proto-oncogene, GTPase)
- MSR1 (macrophage scavenger receptor 1)
- THBS1 (thrombospondin 1)
- TIMP3 (TIMP metallopeptidase inhibitor 3)
- RASSF1 (Ras association domain family member 1)
- APEX1 (apurinic/apyrimidinic endodeoxyribonuclease 1)
- CDKN2A (cyclin dependent kinase inhibitor 2A)
- DAP (death associated protein)
- ERBB2 (erb-b2 receptor tyrosine kinase 2)
- ETS1 (ETS proto-oncogene 1, transcription factor)
- GNAS (GNAS complex locus)
- HRAS (HRas proto-oncogene, GTPase)
- KCNH1 (potassium voltage-gated channel subfamily H member 1)
- SMAD4 (SMAD family member 4)
- MLH1 (mutL homolog 1)
- MT-CO2 (mitochondrially encoded cytochrome c oxidase II)
- MUC5AC (mucin 5AC, oligomeric mucus/gel-forming)
- MUC6 (mucin 6, oligomeric mucus/gel-forming (gene/pseudogene))
- PTGS2 (prostaglandin-endoperoxide synthase 2)
- CLDN18 (claudin 18)
- MTCO2P12 (MT-CO2 pseudogene 12)
- H3P10 (H3 histone pseudogene 10)
